NEUROD1 (neuronal differentiation 1) (part 1 of 6)
Homo sapiens, UniBind robust binding sites

Method: ChIP-seq peaks with a well-placed motif match, within 1000 bases of a transcription start site; from most of the collection's experiments

Genes with a site, most supported first (14203):
SAMD11, NOC2L, ACAP3, PUSL1, ATAD3A, MIB2, AL691432.2, GNB1, SKI, PLCH2, TP73, ENSG00000289893, ENSG00000226944, ICMT, ICMT-DT, PLEKHG5, NOL9, TAS1R1, KLHL21, TMEM201, LZIC, NMNAT1, AL357140.2, TMEM274P, UBIAD1,
MTHFR, NPPA, ENSG00000275915, KIAA2013, MIIP, PRDM2, TMEM51, TMEM51-AS1, EFHD2, LOC124903852, SPEN, SPEN-AS1, ENSG00000227959, UBR4, EMC1-AS1, EIF4G3, ECE1, RAP1GAP, LINC00339, LINC01635, ENSG00000289694, ZBTB40, LACTBL1, LUZP1, E2F2,
LOC107984928, PNRC2, CLIC4, RSRP1, AL031432.3, STMN1, MIR3917, SH3BGRL3, UBXN11, DHDDS, HMGN2, LOC124904769, SLC9A1, WDTC1, ENSG00000224311, AHDC1, STX12, AL020997.2, AL353622.2, PHACTR4, TRNAU1AP, TAF12, EPB41, TXLNA, IQCC,
ENSG00000224066, AL109945.1, RBBP4, TSLIG1, NHSL3, TRIM62, RN7SKP16, PHC2, SFPQ, ZMYM4, AGO1, ADPRS, STK40, OSCP1, ZC3H12A, LITATS1, YRDC, C1orf122, PABPC4, LINC02811, TRIT1, MYCL-AS1, MFSD2A, PPT1, ZFP69B,
ZFP69B-DT, ZFP69, FOXJ3, CLDN19, ELOVL1, ENSG00000288772, LOC124904721, PTCH2, ENSG00000226499, UROD, HECTD3, LINC01144, TESK2, ENSG00000288208, AKR1A1, PIK3R3, CDKN2C, FAF1, ENSG00000290102, RNF11, OSBPL9, SLC1A7, CPT2, CZIB, CZIB-DT,
MAGOH, MAGOH-DT, AL355483.2, IFT25, TMEM59, PLPP3, OMA1, AL035411.3, NFIA, TM2D1, MIER1, SERBP1, AL359894.1, SRSF11, AL353771.1, ANKRD13C, ANKRD13C-DT, LRRIQ3, FPGT, FPGT-TNNI3K, PIGK, ENSG00000289212, MIGA1, RNA5SP21, ENSG00000234683,
TTLL7, LINC02801, GTF2B, HFM1, CDC7, ENSG00000223745, PTBP2, DPYD, LOC124904580, DPH5, DPH5-DT, SLC25A24, AL359258.2, ENSG00000280186, SARS1, PSRC1, ATXN7L2, CYB561D1, AHCYL1, SLC6A17-AS1, KCNC4, CIMAP3, MAGI3, LOC100421116, SEC22B,
NBPF20, NUDT17, ENSG00000244619, ENSG00000287978, RN7SL480P, TARS2, ARNT, MINDY1, PRUNE1, SNX27, CELF3, MRPL9, OAZ3, TDRKH, TDRKH-AS1, LCE1E, S100A2, CHTOP, DENND4B, ENSG00000289935, SLC39A1, CREB3L4, AL358472.3, JTB, JTB-DT,
CHRNB2, LOC107985206, GON4L, SLC25A44, MIR9-1HG, ENSG00000289593, LRRC71, OR10J1, DCAF8, DCAF8-DT, DEDD, PPOX, ENSG00000290115, ENSG00000289141, UHMK1, LOC124904671, UCK2, TMCO1, MIR921, ENSG00000234142, POGK, LINC01363, GPR161, FIRRM, METTL18,
RN7SL269P, RC3H1, RC3H1-DT, RABGAP1L, RABGAP1L-AS1, AL137796.1, TOR3A, ABL2, LHX4, XPR1, KIAA1614, STX6, NPL, RNF2, SWT1, TRMT1L, CDC73, B3GALT2, ATP6V1G3, RPL34P6, TMEM9, IPO9, IPO9-AS1, ARL8A, PTPRVP,
ENSG00000228288, AC098934.4, CYB5R1, PPFIA4, ENSG00000288925, PLEKHA6, PPP1R15B, ENSG00000288934, GYG2P2, TMCC2, KLHDC8A, EIF2D, SLC30A1, FDPSP8, NEK2, NEK2-DT, DTL, INTS7, NSL1, TATDN3, FLVCR1, FLVCR1-DT, KCTD3, USH2A, DUSP10,
MIA3, DISP1, TP53BP2, ENSG00000288999, FBXO28, WDR26, LBR, EPHX1, PYCR2, ENSG00000255835, SDE2, ENSG00000289341, ACBD3, ZNF678, ARF1, GJC2, OBSCN-AS1, RNF187, ENSG00000279306, CCSAP, RN7SKP276, NUP133, ENSG00000223635, ABCB10, FAM89A,
ENSG00000229228, SLC35F3, ENSG00000289377, ERO1B, ACTN2, MIR4428, LINC02774, ZBTB18, ENSG00000289055, ZNF695, ZNF496, ZNF496-DT, ENSG00000289728, ZNF672, PRKCQ, PRKCQ-AS1, KIN, ATP5F1C, UPF2, CDC123, NUDT5, SEPHS1, ENSG00000289585, Metazoa_SRP, DCLRE1C,
RSU1, LOC105376435, STAM, STAM-DT, ARL5B, MALRD1-AS1, DNAJC1, COMMD3, COMMD3-BMI1, AL158211.3, AL356113.1, ARHGAP21, RN7SKP220, ABI1, ANKRD26, ACBD5, RAB18, MPP7, ENSG00000282996, JCAD, ZNF438, AL359546.1, LOC124906892, ENSG00000286694, ENSG00000237797,
MIR4683, ZNF37A, ENSG00000283930, CSGALNACT2, CSGALNACT2-DT, ENSG00000230555, ZNF487, DEPP1, NCOA4, RBP3, ARHGAP22, DRGX, ERCC6, ASAH2B, AL589794.2, MRLN, AC022387.2, RNU6-1250P, DNAJC12, SIRT1, ENSG00000236375, HNRNPH3, PBLD, DNA2, DDX50,
TYSND1, LRRC20, PLA2G12B, P4HA1, POFUT4, ENSG00000279689, CAMK2G, ADK, AP3M1, SAMD8, ZNF503, ZNF503-AS2, AC010997.3, AC024603.1, KCNMA1-AS2, RPS24, LINC00856, AC010163.1, PRXL2A, WAPL, WAPL-DT, BMPR1A, AC067750.1, NUTM2A-AS1, LINC00863,
MINPP1, ENSG00000286445, CPEB3, MARCHF5, IDE, KIF11, CEP55, PDE6C, SLC35G1, AL139124.1, TBC1D12, PDLIM1, LCOR, RRP12, MMS19, PI4K2A, AVPI1, MARVELD1, ZFYVE27, CWF19L1, SCD, ENSG00000231188, SLF2, AL138762.1, SFXN3,
NPM3, LDB1, ENSG00000166272, CNNM2, LOC107984265, RPS15AP29, NT5C2, STN1, ENSG00000228261, ITPRIP, MXI1, DUSP5, LOC105378482, GPAM, LOC107984273, AC022395.1, RGS10, LINC01561, IKZF5, ACADSB, CTBP2, MGMT, AL355531.1, ENSG00000283141, AL354950.1,
GLRX3, BNIP3, LRRC27, STK32C, TUBGCP2, RIC8A, PTDSS2, AP2A2, TOLLIP, TOLLIP-DT, OSBPL5, MRGPRE, TRIM3, MRPL17, LMO1, DENND2B, DENND5A, TMEM41B, AMPD3, RNF141, IRAG1-AS1, CTR9, MICAL2, FAR1, RRAS2,
SAAL1, ENSG00000255254, LDHA, LINC01495, LOC105376588, CCDC34, LGR4, DNAJC24, DCDC1, RCN1, TCP11L1, HIPK3, ABTB2, CAT, SLC1A2, FJX1, WEE2P1, MIR3973, RAG1, TRAF6, ENSG00000280331, HNRNPKP3, API5, ALKBH3-AS1, AC087521.3,
C11orf96, CRY2, PHF21A, ENSG00000289990, PACSIN3, MADD, CELF1, PTPMT1, MTCH2, NUP160, MED19, TMX2, TMX2-CTNND1, ZFP91, ENSG00000255073, ENSG00000255139, CCDC86, AP000777.2, VPS37C, TMEM138, CYB561A3, LOC105369329, FADS2, FADS1, FTH1,
ENSG00000279491, ASRGL1, AP003306.2, EEF1G, ENSG00000289562, MTA2, GANAB, LRRN4CL, BSCL2, STX5, STX5-DT, TEX54, WDR74, SLC3A2, MARK2, TRPT1, NUDT22, MIR7155, PPP2R5B, BATF2, ARL2, ARL2-SNX15, VPS51, SYVN1, CAPN1,
CAPN1-AS1, ENSG00000289883, ENSG00000279243, AP000769.6, KAT5, SF3B2, YIF1A, AP001107.3, BRMS1, MRPL11, DPP3, ENSG00000255517, ZDHHC24, ACTN3, SPTBN2, PC, KDM2A, AP001885.2, RAD9A, RPS6KB2, CDK2AP2, ENSG00000289343, NDUFV1, KMT5B, C11orf24,
LOC105369363, IGHMBP2, MRPL21, DHCR7, DHCR7-DT, RNF121, XNDC1N, XNDC1N-ZNF705EP-ALG1L9P, LRRC51, CLPB, ATG16L2, ENSG00000285693, ARHGEF17, RAB6A, AP002770.1, COA4, UCP2, AP003717.4, LIPT2, LIPT2-AS1, ENSG00000279353, SPCS2, XRRA1, ENSG00000255136, TSKU,
TSKU-AS1, AP003086.2, NARS2, RAB30, PICALM, FZD4, FZD4-DT, TMEM135, CHORDC1, ENSG00000280367, PANX1, FUT4, AMOTL1, FAM76B, CEP57, MTMR2, MAML2, CEP126, SLC35F2, ZC3H12C, FDX1, TIMM8B, SDHD, ENSG00000255292, ZW10,
USP28, AP000462.1, ZPR1, ENSG00000235910, SIDT2, BACE1, TMEM25, TTC36-AS1, BCL9L, SLC37A4, HYOU1, H2AX, DPAGT1, USP2-AS1, NECTIN1-AS1, AP001360.3, LOC101929227, SC5D, MSANTD2, MSANTD2-AS1, ROBO3, HEPN1, EI24, DDX25, PUS3,
PRDM10, PRDM10-DT, VPS26B, NCAPD3, LINC02714, LINC00942, CACNA2D4, AC005342.2, ITFG2, ITFG2-AS1, ENSG00000258325, TULP3, CRACR2A, ENSG00000283138, RPS15P7, AKAP3, NDUFA9, ENSG00000255639, CD9, VAMP1, NCAPD2, MRPL51, IFFO1, ZNF384, ENSG00000289303,
MLF2, PTMS, CDCA3, USP5, POU5F1P3, ENSG00000214826, LOC374443, YBX3, LRP6, BORCS5, LOH12CR2, DDX47, GPRC5A, GSG1, ENSG00000256346, ATF7IP, PDE6H, DERA, RPL7P6, AEBP2, PYROXD1, CMAS, MED21, IPO8, AC012673.1,
DDX11, DDX11-AS1, BICD1, BICD1-AS1, FGD4, ENSG00000257643, ALG10, CPNE8, ENSG00000257718, CNTN1, YAF2, PPHLN1, PUS7L, IRAK4, DBX2, SLC48A1, PFKM, ASB8, KANSL2, CCNT1, TUBA1A, BCDIN3D, AQP6, CERS5, LIMA1,
LARP4, ATF1, TMT1A, ENSG00000289695, LETMD1, CSRNP2, ANKRD33, SLC61A1, PRR13, ENSG00000257379, PCBP2, MAP3K12, ENSG00000285692, CBX5, COPZ1, BLOC1S1, ENSG00000258311, RDH5, RAB5B, MYL6B, ANKRD52, COQ10A, TIMELESS, SPRYD4, NACA,
NEMP1, SHMT2, AC137834.2, COXFA4L2, MARS1, DCTN2, OS9, CDK4, CTDSP2, LINC03235, LOC101927608, TBK1, AC135279.4, RASSF3, LINC02408, LINC02420, DYRK2, SAXO6, CPM, KCNMB4, LGR5, TBC1D15, ENSG00000257777, NAP1L1, BBS10,
E2F7, AC128707.1, PPFIA2, LRRIQ1, TSPAN19, ENSG00000279939, ATP2B1, ATP2B1-AS1, BTG1, ENSG00000245904, SOCS2, ENSG00000213250, ENSG00000289510, RN7SKP11, ENSG00000257920, RNU4-41P, SCYL2, DEPDC4, IGF1, NT5DC3, ENSG00000257327, UQCC6, TDG, ENSG00000288744, HCFC2,
GLT8D2, CHST11, MTERF2, ENSG00000258072, AC008119.1, SVOP, ENSG00000279630, KCTD10, UBE3B, MVK, MMAB, FAM222A, TCHP, ENSG00000280426, ANKRD13A, VPS29, RAD9B, ENSG00000278993, PPTC7, ERP29, TMEM116, CFAP73, DRC10, TPCN1, PLBD2,
SRRM4, PRKAB1, DYNLL1, NRAV, COQ5, MLEC, ANAPC5, LINC01089, ABCB9, OGFOD2, ENSG00000256028, MPHOSPH9, MTRFR, CDK2AP1, SNRNP35, TMED2, ENSG00000247373, GTF2H3, EIF2B1, ATP6V0A2, AC068790.2, AC068790.5, DHX37, PGAM5, ZNF26,
ZNF140, IL17D, AL161772.1, SKA3, MRPL57, LINC01053, ENSG00000279550, CDK8, ENSG00000218198, RPL21, ENSG00000234772, ENSG00000275294, RASL11A, GTF3A, POMP, KATNAL1, ENSG00000289302, USPL1, HMGB1, N4BP2L2, STARD13, RFC3, NBEA, UFM1, LINC00571,
MRPS31, KBTBD7, AKAP11, TSC22D1, ENSG00000225727, LRCH1, SUCLA2, NUDT15, CDADC1, ENSG00000288743, CAB39L, SETDB2, EBPL, ENSG00000176124, DLEU2, ENSG00000275559, ENSG00000276089, AL158195.1, ENSG00000233672, RNASEH2B, INTS6-AS1, DHRS12, ENSG00000231856, ATP7B, ALG11,
SUGT1, SUGT1-DT, ENSG00000234421, ENSG00000288765, TDRD3, UCHL3, ENSG00000261553, AL136442.1, LINC00379, DNAJC3, DNAJC3-DT, DOCK9, TM9SF2, ENSG00000203441, TMTC4, ENSG00000289594, ENSG00000261057, ARGLU1, ENSG00000272274, LIG4, ARHGEF7, AL353704.1, TUBGCP3, PCID2, CUL4A,
CDC16, UPF3A, TTC5, AL356019.1, TEP1, OSGEP, APEX1, TRD-AS1, TRAJ50, TRAJ49, TRAJ39, TRAJ38, LRP10, ENSG00000280129, ENSG00000279656, SLC7A8, RNU6-1138P, BCL2L2, PPP1R3E, NGDN, THTPA, MDP1, ENSG00000260669, NFATC4, LINC03199,
G2E3, AP4S1, STRN3, HEATR5A, HEATR5A-DT, NUBPL, ENSG00000257155, SPTSSA, FOXA1, TTC6, PNN, PNN-AS1, KLHL28, TOGARAM1, RPS29, RN7SL1, RN7SL3, ENSG00000258537, FRMD6, DDHD1, DDHD1-DT, CNIH1, KTN1, KTN1-AS1, AL161757.5,
AP5M1, EXOC5, NAA30, PCNX4, PCNX4-DT, PPM1A, MTHFD1, ENSG00000234911, MAX, RDH11, DCAF5, EXD2, SLC39A9, ERH, PSEN1, HEATR4, DNAL1, PNMA1, COQ6, FAM161B, ALDH6A1, LIN52, ABCD4, RPS6KL1, TMED10,
AL691403.2, AF111167.1, ENSG00000289340, ENSG00000259687, TGFB3, LINC02288, POMT2, GSTZ1, TMED8, SAMD15, AHSA1, VIPAS39, GTF2A1, GTF2A1-AS1, PTPN21, ZC3H14, TTC8, ENSG00000258380, CALM1, DGLUCY, GOLGA5, BTBD7, UNC79, AL137786.3, CCNK,
SETD3, CCDC85C, AL160313.1, EML1, EVL, PPP2R5C, ENSG00000259088, HSP90AA1, WDR20, MOK, CINP, TECPR2, MIR4309, LINC02323, Y_RNA, TRAF3, MARK3, TRMT61A, ENSG00000260285, ATP5MJ, CLBA1, PACS2, IGHV3-66, NIPA2, AC126407.1,
SNRPN, ENSG00000214265, SNURF, GABRB3, MTMR10, ENSG00000259720, TRPM1, KLF13, OTUD7A, LOC105370759, AVEN, GOLGA8A, FSIP1, LOC105370941, KNSTRN, CCDC32, RPUSD2, VPS18, CHAC1, INO80, OIP5-AS1, NDUFAF1, ZNF106, SNAP23, CDAN1,
CCNDBP1, AC068724.1, LOC124903478, TP53BP1, MAP1A, SERINC4, GOLM2, ENSG00000289277, SHF, GATM, BLOC1S6, ENSG00000260170, SHC4, EID1, DTWD1, FAM227B, SPPL2A, GNB5, RSL24D1, CCPG1, PIERCE2, PRTG, TCF12, AC025271.4, POLR2M,
AC018904.2, GTF2A2, BNIP2, ENSG00000259238, ANXA2, RORA, AC009560.1, VPS13C, ENSG00000259251, SNX1, CSNK1G1, TRIP4, ANKDD1A, UBAP1L, PDCD7, TIPIN, SMAD3, AAGAB, IQCH, PIAS1, ANP32A, NOX5, KIF23, KIF23-AS1, RNU6-745P,
UACA, PKM, NEO1, STRA6, CLK3, SCAMP2, FAM219B, MAN2C1, ENSG00000260274, SNUPN, IMP3, SNX33, ETFA, PSMA4, TMED3, MESD, EFL1, SAXO2, RPS17, ENSG00000278013, ENSG00000284803, CPEB1, CPEB1-AS1, ENSG00000176700, ENSG00000291159,
AC115102.1, ZNF592, PDE8A, MRPS11, MESP1, MESP2, ZNF710, BLM, CRTC3-AS1, MAN2A2, HDDC3, AC091544.7, ARRDC4, SYNM, ENSG00000259475, MEF2A, LINS1, ASB7, TARS3, FAM138E, MPG, HBQ1, STUB1, STUB1-DT, ENSG00000279441,
JMJD8, BAIAP3, PKD1, MIR3180-5, MLST8, CCNF, TEDC2-AS1, PRSS27, ADCY9, MGRN1, ENSG00000285952, CARHSP1, CARHSP1-DT, AC027277.2, EMP2, NUBP1, ENSG00000289073, SOCS1, ZC3H7A, RSL1D1, ENSG00000263307, ENSG00000262801, ERCC4, RPS15A, VPS35L,
REXO5, ERI2, CDR2, CDR2-DT, CD19, QPRT, ENSG00000238045, CDIPT, CDIPTOSP, AC120114.2, SEZ6L2, ASPHD1, TMEM219, YPEL3, YPEL3-DT, TBC1D10B, ZNF48, PHKG2, RNF40, CFAP119, FBXL19, FBXL19-AS1, HSD3B7, STX4, ZNF668,
AC135050.4, BCKDK, KRABD5, SHCBP1, ZNF423, HEATR3, ENSG00000259843, TENT4B, CHD9, RPGRIP1L, FTO, CIAPIN1, COQ9, KATNB1, CDH11, TK2, NAE1, PDP2, CBFB, PHAF1, NOL3, MATCAP1, FHOD1, PLEKHG4, CTCF,
LOC100505942, NFATC3, AC020978.5, TANGO6, SNTB2, NOB1, WWP2, COG4, SF3B3, VAC14, ZNF23, ENSG00000247324, ZNF821, AC009127.1, DHODH, ZFHX3-AS1, LINC01572, GLG1, RFWD3, TMPOP2, AC009163.7, ENSG00000291051, AC092134.3, BCO1, MLYCD,
MBTPS1, ENSG00000260018, GSE1, C16orf95, C16orf95-DT, FBXO31, ENSG00000260498, MIR6775, APRT, ENSG00000205018, ENSG00000261226, CBFA2T3, ANKRD11, ENSG00000197912, DEF8, CENPBD1P, AFG3L1P, DRC4, YWHAE, DPH1, OVCA2, AC090617.10, METTL16, RN7SL33P, CTNS,
SHPK, ENSG00000262304, MYBBP1A, VMO1, ENSG00000280254, ENO3, CAMTA2, AC004771.3, KIF1C, INCA1, ZFP3, ZFP3-DT, DERL2, MIS12, MED31, C17orf100, ENSG00000215067, RNASEK, DLG4, ACADVL, GABARAP, ENSG00000279641, EIF5A, NLGN2, TMEM256,
ENSG00000262481, FGF11, ATP1B2, DNAH2, ENSG00000288748, ENSG00000288929, NAA38, CHD3, VAMP2, TMEM107, ENSG00000266824, MIR4521, BORCS6, AURKB, RANGRF, MYH10, MAP2K4, RPL21P122, AC104024.3, PEMT, AC020558.1, PRPSAP2, ENSG00000289213, AC007952.4, SNORD3D,
B9D1, MFAP4, LOC105371574, AKAP10, AC090774.2, LINC01563, LINC02693, ENSG00000266416, NLK, TMEM97, UNC119, RPL23A, SNORD42B, AC010761.4, FAM222B, ERAL1, MYO18A, ENSG00000264031, AC104564.4, SSH2, AC023389.1, EFCAB5, CPD, RNF135, AC138207.4,
NF1, MIR4733HG, MIR4733, RN7SL79P, UTP6, LIG3, LOC105371749, PIGW, MYO19, GGNBP2, DHRS11, LHX1-DT, AC243773.2, TADA2A, ACACA, SYNRG, AC243585.2, EPOP, CISD3, LASP1, PLXDC1, RPL19, NEUROD2, MIEN1, IKZF3,
ORMDL3, LRRC3C, AC090844.2, PSMD3, RARA, RARA-AS1, KRTAP1-1, KRTAP2-5P, KRTAP9-3, ACLY, ODAD4, NAGLU, ENSG00000266929, MLX, TUBG2, ENSG00000267765, VPS25, AOC2, PTGES3L-AARSD1, RUNDC1, PTGES3L, RPL27, IFI35, VAT1, NBR1,
ENSG00000267002, RNU6-1137P, DUSP3, MPP2, LOC124904152, G6PC3, ATXN7L3, UBTF, AC003102.1, ENSG00000288877, GRN, FZD2, GJC1, ACBD4, ENSG00000233483, ENSG00000267278, RNA5SP443, PLEKHM1, ENSG00000262879, OSBPL7, SP2, ENSG00000264920, ATP5MC1, ZNF652, ZNF652-AS1,
PHB1, ENSG00000204584, AC027801.3, XYLT2, ENSG00000279792, MRPL27, EME1, LRRC59, SPAG9, NME1-NME2, NME1, COIL, ENSG00000264914, MKS1, LPO, LOC105371841, SUPT4H1, MTMR4, ENSG00000289147, PRR11, SKA2, GDPD1, DHX40, TUBD1, RPS6KB1,
HEATR6, ENSG00000267416, USP32, BCAS3, MED13, ENSG00000289293, SMARCD2, ENSG00000291117, LRRC37A3, AMZ2P1, PITPNC1, AMZ2, AC005332.4, ENSG00000290793, AC005332.1, ABCA5, MAP2K6, KCNJ2, KCNJ2-AS1, LINC02074, TTYH2, ENSG00000264659, NAT9, SLC38A12, ENSG00000270993,
NT5C, ENSG00000279035, SUMO2, MIF4GD, MIF4GD-DT, SLC25A19, GRB2, ENSG00000265342, SMIM5, GALK1, TRIM65, AC087289.2, MRPL38, FBF1, SRP68, RNF157-AS1, UBALD2, AANAT, UBE2O, PRCD, MFSD11, SRSF2, MIR636, SEPTIN9, LOC400622,
ENSG00000267506, ENSG00000279572, LINC01987, ENSG00000279886, PGS1, CYTH1, CANT1, C1QTNF1, ENGASE, MIR4739, LINC02078, GAA, EIF4A3, RNF213, PVALEF, TEPSIN, NDUFAF8, MIR4740, NPLOC4, TSPAN10, SLC25A10, MCRIP1, ANAPC11, ALYREF, CSNK1D,
ENSG00000287737, LINC01970, TBCD, USP14, NDC80, METTL4, ENSG00000235422, MYL12B, MYL12-AS1, TGIF1, ENSG00000177337, ENSG00000262001, ZBTB14, NDUFV2, ENSG00000265257, ENSG00000288939, VAPA, AP006219.3, AFG3L2, PRELID3A, PSMG2, CEP76, SEH1L, CEP192, ENSG00000266969,
LDLRAD4, AP002505.1, C18orf15, MC5R, MC2R, ROCK1, CABLES1, AC011731.1, SLC35D4, RIOK3, TAF4B, TRAPPC8, AC009831.1, MAPRE2, RMP24, ENSG00000278986, ELP2, SLC39A6, ENSG00000288917, CELF4, LOC124904288, LINC01902, RNY4P37, ATP5F1A, ARK2C,
CXXC1, ME2, ELAC1, ENSG00000267699, MBD2, TCF4, AC027584.1, NARS1, NEDD4L, MC4R, AC064801.1, PHLPP1, KDSR, KDSR-DT, SERPINB8, LOC105372165, PTGR3, ENSG00000267287, RBFADN, CDC34, PTBP1, TMEM259, RNU6-2, ABCA7, ARHGAP45,
GPX4, SBNO2, MBD3, TCF3, REXO1, KLF16, CSNK1G2, PLEKHJ1, MIR6789, SGTA, NFIC, SMIM44, EEF2, PIAS4, ANKRD24, ENSG00000280239, AC005594.1, FEM1A, AC005523.1, UHRF1, LOC105372253, RPL36, ENSG00000289543, ENSG00000284490, TRIP10,
ARHGEF18, ENSG00000267852, PNPLA6, ENSG00000267986, ZNF559, ZNF559-ZNF177, ZNF426, ZNF426-DT, ZNF121, ENSG00000196605, OLFM2, ANGPTL6, ENSG00000167807, FDX2, KEAP1, ATG4D, RAB3D, CCDC159, TMEM205, PLPPR2, ZNF627, ZNF823, ZNF491, AC008543.5, ZNF700,
ENSG00000267179, ZNF433-AS1, ENSG00000286098, ZNF844, ZNF20, RNASEH2A, SYCE2, FARSA, CALR, ASF1B, ADGRL1-AS1, GIPC1, DNAJB1, NDUFB7, BRD4, AKAP8, AC005785.1, WIZ, TPM4, AP1M1, AC020911.3, SLC35E1, ABHD8, MRPL34, BST2,
BISPR, RPL21P130, ENSG00000273654, MPV17L2, RAB3A, AC005759.1, ELL, KXD1, REX1BD, CRTC1, UPF1, ATP13A1, ZNF682, ZNF90, ZNF486, ENSG00000267383, ZNF66, ZNF714, ZNF431, ZNF708, ZNF429, ZNF724, ZNF254, AC093074.1, POP4,
PDCD5, NUDT19, ENSG00000267475, CEP89, FAAP24, RHPN2, KCTD15, ZNF599, FXYD3, IGFLR1, AC002398.2, HSPB6, PROSER3, APLP1, RN7SL402P, SDHAF1, ZNF790-AS1, ZNF829, ZNF568, LINC01535, ZNF875, PPP1R14A, PSMD8, HNRNPL, RPS16,
SUPT5H, TIMM50, DLL3, SERTAD3, SERTAD3-AS1, SHKBP1, NUMBL, HNRNPUL1, AC011462.4, ARHGEF1, L34079.2, ZNF227, GEMIN7, CKM, ERCC1, RTN2, OPA3, SYMPK, IRF2BP1, CCDC61, HIF3A, SLC1A5, ARHGAP35, LOC124904731, SELENOW,
CABP5, LIG1, ZSWIM9, CARD8, CARD8-AS1, SPHK2, RPL18, BAX, GYS1, RUVBL2, LIN7B, AC011450.1, FLT3LG, ENSG00000273189, PRRG2, NOSIP, AC011495.3, CPT1C, FUZ, POLD1, ENSG00000269403, ENSG00000268889, ZNF616, ZNF320, ZNF160,
ZNF665, ZNF845, CNOT3, LENG8, LENG9, EPS8L1, PPP1R12C, PPP6R1, KMT5C, AC020922.4, ZNF784, ZNF580, CCDC106, U2AF2, ZNF583, ZIM2, PEG3, MIMT1, ZNF211, ZNF586, ZNF587, ZNF417, ENSG00000269476, ZNF274, RNF225,
TRIM28, RN7SL525P, MZF1, RPL23AP79, ADI1, LOC124907725, LINC01871, ID2, MBOAT2, ENSG00000290023, RRM2, HPCAL1, NOL10, RN7SL832P, LRATD1, SMC6, GEN1, LINC01376, WDR35, WDR35-DT, LAPTM4A, ENSG00000223734, RHOB, ENSG00000290108, LDAH,
LOC107985792, ITSN2, DNMT3A, ASXL2, AGBL5, CCDC121, GPN1, MRPL33, RNA5SP89, TRMT61B, PCARE, YPEL5, GALNT14, EHD3, DPY30, ENSG00000288937, LTBP1, ENSG00000119812, PIRAT1, CYP1B1, CYP1B1-AS1, ATL2, DHX57, MORN2, LRPPRC,
ENSG00000288707, CRIPT, PIGF, SOCS5, ENSG00000222005, MSH6, FOXN2, LOC105374593, NRXN1, RNU6-997P, CIMIP6, RPS27A, CLHC1, CFAP36, VRK2, AC068193.1, ENSG00000212978, DEMA1, LOC107985767, ENSG00000289855, FAM161A, CCT4, B3GNT2, AC012368.1, SERTAD2,
SPRED2, ETAA1, LINC01829, CNRIP1, TIA1, SNRPG, ZNF638, SFXN5, ALMS1, ENSG00000285068, TPRKB, TET3, MTHFD2, AC073263.2, MRPL53, PCGF1, TLX2, DOK1, MRPL19, TGOLN2, ENSG00000290110, RNF181, ENSG00000288858, ATOH8, POLR1A,
PTCD3, ZNF892, ENSG00000289370, TMEM127, ANKRD39, ANKRD36, TXNDC9, EIF5B, TBC1D8, TBC1D8-AS1, CNOT11, TGFBRAP1, UXS1, LINC01886, SEPTIN10, SOWAHC, NPHP1, MERTK, ZC3H6, TTL, POLR1B, MIR1302-3, ENSG00000287165, WASH2P, RABL2A,
RPL23AP7, TMEM177, RALB, AMMECR1L, AC012306.2, NCKAP5-AS2, RN7SKP286, MMADHC, MMADHC-DT, FMNL2, RPRM, LOC107985953, ACVR1, TANC1, RBMS1, PSMD14-DT, PSMD14, SLC4A10, AC062022.2, FIGN, AC019197.1, ENSG00000236107, BBS5, ENSG00000251569, PHOSPHO2,
CFAP210, ENSG00000213160, UBR3, PDK1, ENSG00000225205, SP3, ENSG00000289296, ENSG00000280414, GPR155, ENSG00000226853, WIPF1, CHN1, LNPK, AC074286.1, NFE2L2, AC079305.1, IFT70B, OSBPL6, ENSG00000234663, OSGEPL1, AC013468.1, NAB1, AC006460.2, HECW2, COQ10B,
MOB4, TYW5, MAIP1, AC004464.1, CLK1, CFLAR, IMPDH1P10, STRADB, TRAK2, TMEM237, AC007279.2, ALS2, NBEAL1, ENSG00000225216, PIKFYVE, RPL37A, RPL37A-DT, PNKD, RNF25, STK36, CDK5R2, CNPPD1, ENSG00000290093, ABCB6, STK16,
GLB1L, DNAJB2, MIR153-1, DNPEP, CHPF, TMEM198, CT75, ACSL3, CUL3, IRS1, AC010735.2, FBXO36, ARMC9, COPS7B, PDE6D, AGAP1, LOC105373953, HES6, COPS9, ANKMY1, DUSP28, MTERF4, ENSG00000289253, HDLBP, SEPTIN2,
FARP2, LOC105373973, ING5, ENSG00000233806, NRSN2, TRIB3, TBC1D20, SDCBP2, PTPRA, MRPS26, UBOX5, FASTKD5, CDC25B, AP5S1, PANK2, ENSG00000229539, RNF24, SHLD1, TRMT6, MCM8, ENSG00000286235, JAG1, BTBD3, BTBD3-AS1, ESF1,
NDUFAF5, AL049794.2, PCSK2, AL359511.3, RRBP1, KAT14, PET117, ZNF133, DZANK1, POLR3F, SEC23B, GZF1, NAPB, PYGB, ZNF337, MCTS2, BCL2L1-AS1, TTLL9, CBFA2T2, ITCH, ENSG00000289720, PIGU, TP53INP2, GGT7, TRPC4AP,
RBM39, ENSG00000289872, TGIF2, DLGAP4-AS1, TGIF2-RAB5IF, SRC, BLCAP, SNHG11, DHX35, ENSG00000261431, AL023803.3, PLCG1, PLCG1-AS1, ZHX3, ENSG00000132832, SDC4, TNNC2, ACOT8, ZSWIM3, SLC35H1, LOC124904917, TP53RK, ENSG00000271784, ZMYND8, ENSG00000289848,
ARFGEF2, SPATA2, RNF114, AL161937.1, LINC01275, PARD6B, DPM1, MOCS3, ZNF217, PMEPA1, NKILA, GNAS, LSM14B, RPS21, ENSG00000233838, MIR124-3, NKAIN4, ARFGAP1, PTK6, RTEL1-TNFRSF6B, RTEL1, SAMSN1, MIR99AHG, AP001172.2, LOC105372747,
JAM2, HEMK2, LINC00189, KRTAP24-1, DONSON, SLC5A3, MRPS6, ENSG00000272657, AP000317.1, RCAN1, ENSG00000288711, HLCS, HLCS-AS1, AP001432.1, VPS26C, AP001412.1, ENSG00000232608, HMGN1, NDUFV3, PKNOX1, HSF2BP, RRP1B, AP001062.1, CFAP410, AP001062.2,
KRTAP10-6, UBE2G2, ENSG00000236519, PTTG1IP, ENSG00000289009, SPATC1L, ENSG00000228404, LSS, MCM3AP-AS1, PCNT, PRMT2, DGCR2, AC004471.1, UFD1-AS1, C22orf39, ZNF74, UBE2L3, SDF2L1, PPM1F, ENSG00000224086, SUSD2, KIAA1671, HPS4, SRRD, TFIP11,
TFIP11-DT, ENSG00000289489, HSCB, CHEK2, ZNRF3, RHBDD3, EWSR1, MTMR3, GAL3ST1, DRG1, PISD, TIMP3, LARGE1, Z82244.2, RBFOX2, TXN2, FOXRED2, EIF3D, MPST, TST, PLA2G6, MAFF, SUN2, CBX7, SYNGR1,
ATF4, SLC25A17, RANGAP1, TEF, SNU13, SREBF2, NDUFA6, NDUFA6-DT, AL021878.2, PHF21B, NUP50, NUP50-DT, ZBED4, MIR6821, SELENOO, TRABD-AS1, DENND6B, PPP6R2, RPL23AP82, RABL2B, CNTN4, ENSG00000288831, CRBN, CAV3, SETD5,
TATDN2, ENSG00000289763, ATP2B2, AC022001.3, TSEN2, RAF1, IQSEC1, CHCHD4, TMEM43, MRPS25, ANKRD28, AC090945.1, GALNT15, AC090948.2, TBC1D5, LOC105376975, ENSG00000231304, RPL15, NKIRAS1, NGLY1, ENSG00000230807, GPD1L, CRTAP, CLASP2, AC123023.1,
GOLGA4, ACVR2B-AS1, ENSG00000223797, ZNF620, POMGNT2, LARS2, LIMD1, SETD2, ENSG00000227398, KIF9, KLHL18, PTPN23, PTPN23-DT, SPMIP3P1, CDC25A, ENSG00000164053, AC134772.1, SHISA5, UQCRC1, SLC26A6, SLC25A20, QARS1, CCDC71, USP4, GPX1,
DAG1, BSN, BSN-DT, RNF123, MST1, AMIGO3, INKA1, MON1A, RBM5-AS1, GNAI2, LINC03143, HYAL3, NAA80, HEMK1, CISH, MAPKAPK3, MANF, ENSG00000288988, PARP3, RRP9, ABHD14B, ACY1, RPL29, POC1A, ENSG00000275956,
RFT1, AC097015.1, DCP1A, ARHGEF3, DENND6A, DENND6A-DT, ABHD6, RPP14, HTD2, PXK, CFAP20DC, ENSG00000243295, CADPS, ATXN7, PSMD6, PRICKLE2-AS1, ENSG00000241101, PRICKLE2, KBTBD8, AC020655.1, EOGT, ENSG00000244513, TMF1, UBA3, LINC00870,
PDZRN3-AS1, CADM2, TFG, IMPG2, TRMT10C, RPL24, ENSG00000244119, CEP97, NXPE3, CBLB, ENSG00000288848, ABHD10, LINC02044, GRAMD1C, ZBTB20, IGSF11, ARGFX, HSPBAP1, PDIA5, SNX4, LINC02614, TPRA1, PODXL2, ENSG00000285600, RPN1,
RAB7A, CNBP, LOC105374101, EFCAB12, TMCC1, ENSG00000250592, NPHP3, NPHP3-AS1, NPHP3-ACAD11, TOPBP1, ENSG00000291042, SRPRB, AC080128.2, FAIM, NMNAT3, TFDP2, TRPC1, AC072028.1, U2SURP, U2SURP-AS1, PLOD2, CPB1, GYG1, HPS3, GMPS,
CCNL1, RSRC1, PPM1L, ENSG00000260572, LINC01322, PDCD10, SERPINI1, GOLIM4, SEC62, FHL1P1, RPL22L1, ENSG00000240704, FNDC3B, NCEH1, AC108667.2, AC007953.1, PIK3CA, PIK3CA-DT, MFN1, AC092939.1, PEX5L, PARL, RPSAP31, ENSG00000283765, ABCC5,
DVL3, ABCF3, EIF4G1, FAM131A, XXYLT1, TNK2, DYNLT2B, TM4SF19-AS1, ENSG00000272741, PIGX, CEP19, SENP5, ENSG00000289446, LRCH3, FGFRL1, SPON2, CTBP1-AS, TNIP2, ENSG00000249673, HTT, HTT-AS, RGS12, TMEM128, ENSG00000289032, MAN2B2,
AFAP1, ACOX3, TRMT44, PROM1, LAP3, LCORL, PACRGL, ADGRA3, CCDC149, PI4K2B, SEPSECS, ENSG00000281501, RBPJ, TBC1D19, LIAS, RPL9, SMIM14, SMIM14-DT, LIMCH1, SLC30A9, RNU6-931P, OCIAD1, RASL11B, CHIC2, ENSG00000287534,
TMEM165, SRD5A3-AS1, EXOC1, CEP135, CRACD, PAICS, PPAT, UBA6, UBA6-DT, YTHDC1, ENAM-AS1, GRSF1, MOB1B, MOB1B-AS1, ANKRD17, ANKRD17-DT, CXCL11, SEPTIN11, ENSG00000289586, BMP2K, PRDM8, PRDM8-AS1, SEC31A, THAP9, THAP9-AS1,
PLAC8, HELQ, MRPS18C, NKX6-1, MAPK10, PTPN13, AFF1, PPM1K, PPM1K-DT, FAM13A, GPRIN3, METAP1, PPP3CA, PPP3CA-DT, ENSG00000251309, UBE2D3, ENSG00000246560, PPA2, CYP2U1-AS1, HADH, ENSG00000249519, AP1AR, ENSG00000260526, ANK2, PRSS12,
ENSG00000230671, ANXA5, CCNA2, AFG2A, NUDT6, ANKRD50, R3HDM2P1, NOCT, ELF2, ENSG00000145391, TBC1D9, ENSG00000273472, RNF150, GAB1, FBXW7, TRIM2, ENSG00000288637, RPL6P11, C4orf46, PPID, ENSG00000198948, AADAT, SAP30-DT, SAP30, SPCS3,
SPCS3-AS1, ENSG00000289149, ENSG00000271538, UFSP2, CFAP96, CCDC110, ENSG00000249679, SORBS2, FAM149A, ENSG00000249378, ENSG00000289879, MRPL36, NDUFS6, LINC02213, ANKRD33B, ENSG00000250106, DAP, DAP-DT, MYO10, RNA5SP179, ENSG00000243538, BASP1, BASP1-AS1, C5orf22, DROSHA,
LINC02120, LOC124900637, TARS1, ENSG00000249572, DNAJC21, CPLANE1, CPLANE1-AS1, ENSG00000251131, MRPS30, MRPS30-DT, ISL1, ISL1-DT, MOCS2, MOCS2-DT, ARL15, ENSG00000288957, ENSG00000249069, SLC38A9, ERCC8, NDUFAF2, SMIM15, ENSG00000251279, HTR1A, TRIM23, TRAPPC13,
SHLD3, PIK3R1, CCNB1, AC010273.2, KGD4, AK6, RAD17, TAF9, BDP1, TNPO1, FOXD1, BTF3, ENSG00000272525, HMGCR, AC008897.2, CERT1, POLK, ANKDD1B, LHFPL2, ARSB, ENSG00000250330, JMY, TENT2, RASGRF2, ENSG00000251450,
AC026726.1, XRCC4, TMEM167A, AC123595.1, AC123595.2, AC093298.2, ENSG00000248528, FAM81B, RFESD, RHOBTB3, AC008840.1, GLRX, CAST, ERAP1, AC009126.1, RIOK2, AC008883.3, LOC105379100, PAM, MAN2A1, RN7SKP57, MCC, TRIM36, FEM1C, RNU2-49P,
SEMA6A, SEMA6A-AS2, TUBAP15, SRFBP1, CEP120, ENSG00000248799, ENSG00000250603, AC063976.1, SHROOM1, AFF4, AFF4-DT, PPP2CA, MIR3661, ENSG00000270177, ENSG00000272772, TXNDC15, PCBD2, ENSG00000279799, ENSG00000277859, LOC124901075, CDC23, CDC25C, DNAJC18, PURA, EIF4EBP3,
APBB3, SLC35A4, MIR6831, HARS2, HARS1, DPYSL3, GRPEL2, ENSG00000285736, PPARGC1B, PDE6A, LARP1, MIR1303, MRPL22, SPDL1, RANBP17, NPM1, UBTD2, CPEB4, NSG2, CLTB, FAF2, RNF44, TSPAN17, UIMC1, MXD3,
ZNF354C, RUFY1, HNRNPH1, MRNIP, MRNIP-DT, ENSG00000285865, RNF130, MAPK9-DT, LINC01962, AC008443.4, AC008443.9, TRIM41, MIR4638, TRIM52, ENSG00000248275, EXOC2, ENSG00000271727, AL392183.1, MYLK4, PSMG4, AL138831.2, ENSG00000288904, ECI2, ECI2-DT, AL136309.4,
SSR1, EEF1E1, LOC105374910, ENSG00000265818, GFOD1, SIRT5, NOL7, ENSG00000261071, MCUR1, ENSG00000285639, AL353152.2, ENSG00000286277, MYLIP, NUP153, ENSG00000272269, H4C2, H3C2, H2BC6, ENSG00000283064, H4C4, BTN2A2, H3C10, H3C12, H2BC17, H2AC17,
ZNF165, AL121944.1, PGBD1, ZSCAN23, LINC00533, PPP1R11, NRM, IER3, HCG20, ENSG00000222895, DDX39B, DDX39B-AS1, SNORD84, ATP6V1G2, ATP6V1G2-DDX39B, C6orf47, MIR4646, CLIC1, MSH5, MSH5-SAPCD1, NEU1, ZBTB12, SKIC2, NELFE, PRRT1,
LINC03219, ENSG00000289559, HSD17B8, VPS52, RPS18, PHF1, UQCC2, HMGA1, NUDT3, BLTP3A, FKBP5, MAPK14, CDKN1A, DINOL, C6orf89, PIM1, ZFAND3, ZFAND3-DT, MOCS1, TUBBP9, CCND3, TAF8, RPL7L1, PEX39, PPP2R5D,
PPP2R5D-DT, KLHDC3, MEA1, RRP36, ABCC10, TJAP1, MYMX, AARS2, CDC5L, ENPP4, AL035701.1, RCAN2, CRISP1, TRAM2, TRAM2-AS1, GSTA4, RN7SK, LRRC1-DT, LRRC1, ZNF451, BAG2, ENSG00000226803, EYS, IMPG1, IRAK1BP1,
HMGN3, ENSG00000231533, ELOVL4, LOC124901351, BCKDHB, DOP1A, SNHG5, SNORD50B, LYRM2, RN7SKP110, PNISR, ENSG00000228506, ASCC3, ENSG00000260000, BEND3, ENSG00000272476, OSTM1, FOXO3, SESN1, CEP57L1, SMPD2, PPIL6, ZBTB24, ZBTB24-DT, CDK19,
SLC16A10, FYN, FYN-DT, CEP85L, HINT3, TRMT11, ENSG00000219284, TMEM244, PEX7, REPS1, CITED2, HIVEP2, ENSG00000232618, PEX3, ADAT2, RNA5SP221, PLAGL1, STXBP5, AL445123.2, TAB2, LATS1, TFB1M, ARID1B, AL355297.2, MIR4466,
TMEM242, ENSG00000271040, SERAC1, GTF2H5, TULP4, EZR, LINC02901, HNRNPH1P1, MPC1, ENSG00000261420, CEP43, Z94721.1, ENSG00000272980, Z94721.3, WDR27, C6orf120, ENSG00000285733, PHF10, AL354892.1, AL354892.2, PDCD2, CYP2W1, AC073957.1, TMEM184A, ELFN1-AS1,
ENSG00000230914, CHST12, LFNG, BRAT1, RADIL, EIF2AK1, USP42, INTS15, ZNF316, RPA3, GLCCI1, AC004852.2, NUP42, CCDC126, OSBPL3, ENSG00000290106, NFE2L3, TRIL, CPVL-AS2, CHN2, ZNRF2, KBTBD2, RP9P, AC007350.1, ENSG00000235379
